Organism: Homo sapiens
Source: Harmonizome dataset Klijn et al., Nat. Biotechnol., 2015 Cell Line Gene CNV Profiles
Set type: cell line
Association: gene-cell line associations by copy number variation of gene across cell lines
Measurement: copy number variation by microarray

High copy number (1641):
GLS, UTP25, SERTAD4-AS1, SERTAD4, MIR1231, MIR29C, MIR29B2, IPO9, SHISA4, LMOD1, GREM2, PIK3C2B, NAV1, RBBP5, CD34, MDM4, DUSP5P1, LOC148696, G0S2, H2BC26, H2AC25, MIR4666A, DSTYK, RNF187, PPP1R15B,
LINC00272, BTNL10P, RNA5S9, RNA5S8, RNA5S4, RNA5S7, RNA5S6, RNA5S1, RNA5S3, RNA5S2, RNA5S5, RNA5S11, RNA5S10, RNA5S13, RNA5S12, RNA5S15, RNA5S14, RNA5S17, RNA5S16, GLUL, TEDDM1, RASSF5, MIR5191, TMCC2, TIMM17A,
MIR3620, C1orf35, MRPL55, ARF1, LOC100506571, SLC45A3, TMEM9, LOC100509303, KDM5B, PROX1, TMEM183A, FMN2, CYB5R1, LINC00538, PROX1-AS1, C1orf74, IRF6, TRAF3IP3, C1orf198, DRC8, ATF3, IL20, EIF2D, ADIPOR1, WNT3A,
GARIN4, ELK4, NUCKS1, INTS7, NPL, MAPKAPK2, DISC2, PCAT6, MGAT4EP, LOC148709, DYRK3, HSD11B1, IGFN1, TSNAX-DISC1, DISC1, GPR25, MIR205HG, MIR205, OR2B11, HNRNPU, IKBKE, IKBKE-AS1, BATF3, IL10, SYT14,
URB2, TAF5L, IL19, COX20, DHX9, RPL21P28, NENF, CENPF, LINC00260, SNORA77, ABHD17AP3, SYT2, OR2W5, LPGAT1, CAPN9, LAX1, SHCBP1L, DTL, HHAT, ZC3H11A, ZBED6, PPP1R12B, KLHL12, RABIF, ATP2B4,
RALGPS2, ANGPTL1, EXOC8, SPRTN, LINC01347, LINC00303, C1orf115, AKT3, NEK2, CEP170, MAP10, H3-3A, HMCN1, NUP133, YOD1, ABCB10, MIR3122, GCSAML-AS1, UBE2T, AGT, SNRPE, PACC1, ZBTB18, PTPN14, OR2C3,
CD46, LEFTY2, PYCR2, LOC339529, LINC00582, PPP2R5A, LGR6, LOC440742, TMEM63A, SDCCAG8, CCSAP, VASH2, ACTA1, TIGD5, PYCR3, GFUS, OR2L5, LOC100506354, OR2L1P, SLC60A1, OR2L13, EEF1D, CAPN2, COP1, LEFTY1,
NMNAT2, CACNA1S, EGLN1, SDE2, CNIH4, LAMC2, ZNF623, XPR1, ESRRG, CHRM3, PTPN7, MARK1, PRSS38, SMYD2, GPR37L1, RPS6KC1, COG2, LOC728728, ANGEL2, SPHAR, CAMSAP2, ACTN2, RCOR3, RAB4A, MIR5008,
WNT9A, OR2L3, OR2L2, CLEC20A, SNORA16B, ARL8A, OR2AK2, LOC149373, TRAF5, TEX35, SLC30A1, PTPRVP, TSNAX, CCDC185, SNRPD2P2, MIR3121, LMNA, LINC00467, WDR26, MIR4742, LYST, AURKAP1, C1orf220, SEMA4A, CACYBP,
ACBD6, SLC25A44, NR5A2, MIR4677, MIR1537, NVL, SNAP47, JMJD4, LOC100130093, OR2T1, PMF1, RAB3GAP2, SMG7-AS1, MEX3A, PMF1-BGLAP, LAMC1, ARPC5, PFKFB2, GPAA1, MTR, OPLAH, NID1, LOC284578, OR14I1, NSL1,
EXOSC4, CYC1, OR2M1P, APOBEC4, SPATC1, CNIH3, SMPD5, CSMD3, SHARPIN, MAF1, PLD5, OR2T6, ACBD3, KIAA1614, TP53BP2, MIR320B2, C1orf21, WDR97, RAB25, RGL1, SCARNA3, LIN9, CR1L, DESI2, GPATCH2,
GRINA, TIPRL, NAPRT, OR2G6, OR2T5, RCSD1, NCF2, BGLAP, FAM20B, SMG7, ZNF695, EPHX1, OR2L8, IVNS1ABP, LAMTOR2, MIR4428, PARP10, OR2T8, UBQLN4, LOC100506929, OR2M5, PAQR6, GLMP, TMEM79, MIR555,
SMG5, CR1, USH2A, AHCTF1, CHRM3-AS2, METTL13, MIR664A, SNORA36B, TOR3A, DDX59, VHLL, TSACC, CCT3, MIXL1, RPS7P5, MIR2053, CATSPERE, HHIPL2, OR2T34, TGFB2, MROH1, TGFB2-AS1, LOC100130331, ZNF847P, ZP4,
NTRK1, GPR161, INSRR, KCTD3, MIR1255B2, SFT2D2, HGH1, GS1-279B7.1, MIR921, SEC16B, WDR64, ZNF678, LBR, LGALS8-AS1, C4BPB, DCAF6, RYR2, EDEM3, IARS2, CAPN8, OR2T2, OR2T3, ERO1B, EDARADD, MPC2,
KCNH1, PBX1, TNFSF4, MPZL1, B3GALNT2, ZFTRAF1, SPMIP3, MIR215, MIR194-1, LINC02817, BPNT1, BROX, BOP1, AIDA, RNF2, ENAH, SPATA17, CR2, ADCY10, FMO3, OR2T4, LOC730102, RGS7, MROH9, ABL2,
C4BPA, DEGS1, ZNF281, LINC00862, KCNK2, TRMT1L, RC3H1, KIF14, RASAL2-AS1, COLGALT2, MIA3, OR2T11, SWT1, TNFSF18, LOC100128751, FAM78B, PEAR1, LRRC52, IRF2BP2, DNAH14, LINC01354, MROH6, LOC441124, SH2D2A, LINC00626,
MRPL24, SLC35F3, LOC400794, SCX, GNG4, PRCC, GSDMD, PRRX1, HDGF, TDRD5, FAM177B, HSF1, ANKRD36BP1, TSEN15, ADSS2, LOC100127910, MAEL, RABGAP1L, TRIM58, LINC01139, LRRC71, MAP3K21, EPRS1, OR2T29, RRP15,
OR2M2, LINC01341, OR6F1, TBCE, ILDR2, MIR765, MGST3, GGPS1, SERPINC1, CD55, DPT, RBM34, TOR1AIP2, PRDX6, SOAT1, SSR2, CDK18, RGS2, OR2T10, TATDN3, OR14C36, CD247, MAP1LC3C, OR14A16, OR1C1,
OR2W3, CEP350, LINC00184, CHML, MIR4424, PRG4, OPN3, LOC100287497, METTL25B, OR2T27, AXDND1, LOC100505918, SCYL3, SPATA45, FLVCR1-DT, MIR4753, SCCPDH, TOMM20, GCSAML, DENND1B, OR2T35, FLVCR1, ARID4B, TOR1AIP1, LINC00210,
KCNK1, SNORD47, SNORD81, SNORD80, ZBTB37, SNORD79, GAS5-AS1, ISG20L2, LINC01132, SNORD44, GAS5, SNORD77, SNORD74, SNORD75, SNORD78, SNORD76, KMO, FIRRM, LOC100505795, XCL1, FMO6P, MTERF3, XCL2, RASAL2, FASLG,
CNST, TONSL, INAVA, DNM3, NIBAN1, OR2M3, SUCO, MIR557, DUSP10, GPR52, SNORA14B, LOC100506023, GDF6, CRB1, ARHGEF11, RXRG, KCNT2, HSD17B7, NPHS2, TAF1A, TAF1A-AS1, DARS2, PTDSS1, PIGM, LMX1A,
RHPN1-AS1, DGAT1, FBXO28, MIR4427, TBX19, RHPN1, SLC39A4, ATP6V1G3, VPS28, UQCRB, KIF28P, OR11L1, ARHGEF2, TPR, RGS1, CREG1, LINC02961, MIR199A2, LOC100288562, REXO1L2P, REXO1L1P, SCRT1, LHX9, LINC01133, PTGS2,
OR13G1, LYPLAL1, MIR214, DNM3OS, MIR3120, METTL18, DDR2, SLC30A10, OR2M7, TMCO1, LOC100147773, LYPLAL1-AS1, NKD2, SLAMF7, EXO1, PRRC2C, KIFAP3, RGS13, PTPRC, SRP9, JRK, TADA1, ZC3H3, CFAP126, FH,
ARC, ZNF124, NTMT2, MIR3119-1, MIR3119-2, GLRX2, RO60, UCHL5, CATSPERQ, MIR1234, CPSF1, FBXL6, MIR939, SLC52A2, ADCK5, MIR4426, SLAMF6, MIR1295A, MIR1295B, ACKR1, MAFA, TSPYL5, VAMP4, MIR1278, RXFP4,
FMO9P, OR2M4, MIR4735, LY9, POU2F1, MYOC, LOC440700, CDC73, DISP1, CDC42BPA, CFH, ZBTB41, CYP11B2, MIR3123, FMO1, POGK, PDC, CADM3-AS1, C1orf105, C1orf53, OR2G3, OR2G2, CA1, RBIS, LOC100507258,
B3GALT2, FMO4, CA2, TOP1P1, BRINP3, LINC01142, MIR3916, CADM3, LOC100505991, PIGC, SELL, SELE, CD244, FMO2, SELP, GORAB, CA3, CD84, KIRREL1, OR2T33, LOC100506688, OR2T12, ODR4, MIR181B1, MIR181A1,
SLAMF1, SLC9C2, CD1A, OR10J1, OCLM, NEK7, AIM2, MIR181A1HG, CD1C, LOC646268, PITPNA, KIRREL1-IT1, GLOD4, ALDH9A1, CCNQP1, CA13, LOC100506766, CD48, DBIL5P, ITLN2, USF1, LOC255654, TFB2M, LOC730159, CENPL,
PCP4L1, ANKRD45, PLA2G4A, MIR4671, ITLN1, MATN2, ATP1B1, LRRN2, CFHR3, TPPP, F11R, RHBG, GEMIN4, KLHL20, TSTD1, FCER1A, OR10J3, ASPM, PITPNA-AS1, COMMD5, MYO1C, SLC12A7, CFHR1, CD1D, ZNF670-ZNF695,
VENTXP7, E2F5, CFHR5, CPQ, IFI16, MRM3, EXOC3-AS1, NTPCR, VN1R5, AHRR, F13B, CD1E, CD1B, CEP72, PSCA, SLURP1, THEM6, SNORA72, ZNF250, RPL30, MPZ, TLCD3A, INPP5K, UAP1, LYPD2,
CCDC181, SPTA1, BLZF1, SDHC, NOS1AP, LOC100506558, LINC01511, RUNX1T1, BAGE4, BAGE5, BAGE2, BAGE3, BAGE, KHDC4, SNORA80E, SCARNA4, RIT1, ZNF385D, MRPS28, LOC100288181, HJV, CFHR2, LRRCC1, LY6K, OR6K2,
FCRLA, PDE4DIP, OR6N1, SLC19A2, CLPTM1L, NME7, MIR4635, SATB1, SYT11, EXOC3, FCRLB, OR6K3, KCNH8, OR6K6, TPD52, POLR3GL, OR10T2, TARBP1, F5, ZNF16, MIR4456, LYNX1, TXNIP, ANKRD34A, ZNF704,
LOC642236, FCRL5, SMYD3, SHE, MIR4654, PSKH2, SLC9A3-OT1, CYP11B1, ERICH5, LY6D, OR6N2, PYHIN1, COA6, CD5L, LOC100288152, OR6P1, OR10X1, OR10Z1, IRX1, TIMM22, RBM8A, GNRHR2, PEX11B, FCRL1, LIX1L,
OR6Y1, GML, ICE1, MIR4477B, MIR4477A, SLC9A3, FCRL2, MIR4791, LOC100500773, FCRL4, OR10K2, FCGR2A, FCGR2B, OR10J5, MIR556, DUSP12, INTS3, SPATA46, SLC27A3, ITGA10, POU5F1P4, C1orf226, PRPF8, NDUFS6, ATF6,
LAPTM4B, MIR4273, OR10K1, OR10R2, IMPA1, MIR4457, ZNF717, SDC2, SLC10A5, LOC343052, SH2D1B, ZFAND1, MRPL36, RILP, DAP3, SLC43A2, TERT, CFHR4, IL6R, APCS, RGS5, PAPPA2, YY1AP1, MSTO2P, SCARF1,
VPS53, LOC100130876, MNDA, TBC1D5, RIDA, CCDC190, RGS21, GON4L, SOX13, CHMP4C, MSTO1, CRP, CNBD1, SLC6A3, NXN, RGS18, LIAT1, LOC440704, FCRL3, ASH1L-AS1, FLJ46284, ARRB2, RALYL, ZBTB10, UHMK1,
KIFC2, SCNM1, TMOD4, SGO1, SGO1-AS1, TNFAIP8L2-SCNM1, CRK, NDUFA10, LYSMD1, VPS72, TRIP13, LRP1B, LINC01019, TTC13, DUSP28, RIIAD1, HEY1, ANKMY1, NDUFAF6, KAT2B, TIPE2, MIR5708, EBLN2, MGC16025, RGS4,
CERS2, OR6B2, PABPC1P2, NUF2, RNPEPL1, CAPN10, ATP6V0D2, PDCD6, SNX27, SNX16, MTDH, CDC42SE1, FCGR3A, RTN4RL1, CCDST, EFHB, C1orf56, CELF3, PAG1, HSPA6, FLG2, LINC02906, C8orf33, BNIPL, SNED1,
RPTN, LOC100131107, TCHHL1, TCHH, KIF1A, MYBBP1A, PP2D1, PTGER4P2-CDK2AP2P2, LOC100132249, RFX5, STX6, PIP5K1A, ANKRD35, FABP5, LOC100505498, PI4KB, LOC100507670, ZNF687, DPH1, LCE1A, TUFT1, LOC339862, ZC2HC1A, IL7, PPP4R2,
MIR3183, ANXA9, MINDY1, PASK, MTERF4, PRUNE1, MIR4786, TRIQK, LOC403323, RAP1GAP2, PKIA, MIR3150B, MIR3150A, PELP1, SEMA6C, MIR3135A, LOC286149, HDLBP, S100A11, SLC6A18, LOC100506538, MROH5, SDHA, RPL31P11, AGXT,
GPR35, SPNS2, MIR554, FAM27B, ANKRD20A1, FAM27E3, FAM74A4, SPATA31A7, LOC100506103, ANKFY1, AQP7P1, PSMB4, AQP12B, AQP12A, CIBAR1-DT, RAB5A, MLLT11, ACVR2A, MBD5, POP1, PIAS3, GABPB2, AQP10, ATP8B2, SLC7A13,
FARP2, GPC1, LOC100132004, ANO7, LOC728208, ORC4, ESPNP, SERPINF2, GXYLT2, SLEAR, CNGB3, OVCA2, AGAP1, PPP1R7, BCL9, KPRP, TAFA1, PLD2, SLC52A1, LOC286297, VPS45, PLEKHO1, USP40, OR1D5, MAB21L4,
OR6B3, PRR21, NUDT17, TEX41, PP14571, MIR149, RPA1, CGN, PSMD4, LCE1B, KCNS2, LPCAT1, ZNF252P-AS1, COPS9, ARHGAP30, TLCD2, SEPTIN2, SRR, LOC200772, RPH3AL, SGSM2, LOC728763, WDR81, LOC284009, MNT,
ZNF252P, GBE1, ACP6, FABP12, SELENBP1, MST1P2, RNU1-3, FAM231A, MIR22HG, MIR22, FAM231B, MIR4440, MIR4441, CFAP418-AS1, CROCCP2, SERPINF1, CYB5D2, OR3A4P, MIR212, MIR132, HIC1, UBAP2L, DCAF4L2, TMED10P1, OTOS,
RSPO2, GIGYF2, SPAG16, TRPV3, HAX1, LOC401040, TDRKH, MRPL9, FGF7P6, LOC100126582, FAM27D1, ABR, OR1G1, FAM27E2, CRTC2, LINGO4, FABP9, PMP2, LOC100506388, RORC, KCNJ13, NBPF1, DENND4B, FAM27C, FAM27E4,
KIF1C, PLEKHF2, MIR663B, OR1D2, LOC440570, NCALD, METTL16, TP53INP1, CHRAC1, EIF3E, SMTNL2, LTAP1, KBTBD8, CFAP141, ATP2A3, SNORD91B, SNORD91A, TSR1, PTPN18, CUL3, LINC02027, TRPV1, DGKD, OR3A1, EMC2,
SNORC, MST1L, FAM231C, RNU1-4, ERBB4, IMP4, VMA22, OR3A3, OR1E1, ATG9A, STMN2, FABP4, PSMB6, PPARG, ARL5A, SLC39A1, RAB13, JTB, GEM, DIS3L2, CREB3L4, RPS27, ABCB6, QTMAN, KPLCE,
LCE4A, LOC100288728, LCE1F, KIF5C, ARHGAP15, MINK1, UBE2G1, YWHAE, OR3A2, SHQ1, NEB, SHPK, GGT6, EFHD1, PID1, CPNE3, ANKZF1, LCE1D, LCE1E, LCE1C, P2RX1, NPPC, ZEB2, MIR1471, SH3BP4,
MIR4438, LCE2A, ZZEF1, S100A10, IRX2, IRX2-DT, MIR190B, NGEF, SMG6, GPR148, PARD3B, CAPN7, MIR3675, SMYD4, OR1A2, POLR3C, PTP4A3, C2CD4D, ZNF706, ANKRD30BP2, LCE2C, LCE2B, FBXO36, TRIP12, LCE2D,
MIR3133, LOC100132111, SETDB1, PTH2R, TPM3, TRNT1, ASH1L, CRBN, STK25, MAP2, STK16, GLB1L, TUBA4A, GAL3ST2, MED11, SCIMP, LOC100130950, ENO3, INCA1, CAMTA2, PFN1, SPAG7, ANP32E, KYNU, OR1A1,
CA14, FGD5-AS1, ZNF594, MIR562, APH1A, ASB18, GBX2, LOC389607, OR1D4, VIL1, DOCK10, TUBA4B, COPS7B, PDE6D, CXCL16, MIR3134, ZFAND2B, RETREG2, DNER, DRC11, OR1E2, POTEJ, FAR2P3, CFC1, CYP4F30P,
UGT1A8, SH3BP5-AS1, MIR1253, SAG, MIR5688, ALOX15, RYBP, ACKR3, UBE2QL1, C1orf54, ZMYND15, EEF1B2, SNORA41, GCSHP3, SNORD51, NDUFS1, CLUH, INO80D, LINC02145, NIPAL2, CMKLR2, FLJ45872, PRSS40A, ANKRD28, IRX4,
CADM2, AMER3, COL6A4P1, CACNB4, USP6, MIR153-1, DNAJB2, PTPRN, POTEI, FAR2P2, LOC646743, CYP4F62P, CFC1B, UGT1A10, RIF1, SPNS3, ZFP3, JPT2, UGGT1, CPS1, SLC25A11, ZNF232, SPATA22, LCE3E, THAP4,
MED10, MIR3177, AGO2, RNF167, SDHAP3, SLC6A19, ZRANB3, FLJ43879, WWP1, CIART, NR2C2, FAM168B, ASB1, C17orf107, CHRNE, AGAP1-IT1, PLEKHB2, RMDN1, LINC01107, INPP5D, FGD5, R3HDM1, TNFAIP6, ARL6IP6, GP1BA,
ATG4B, SLC6A11, TRARG1, LINC00606, HRNR, GPR27, MIR4773-2, MIR4773-1, MRPS25, RBSN, HR, LORICRIN, USP37, EPC2, SCARNA5, ATG16L1, SCARNA6, LOC728613, GFRA2, LINC01298, PTMA, MIR1244-1, RND3, ASPA, PRPF40A,
CTNS, PROK2, ING5, LCE3A, COLQ, LYPD6B, MIR4270, LOC100130451, ZDBF2, PLCD4, CTDSP1, MIR26B, FHIP2B, EAF1, METTL6, CNOT9, EIF4E3, GLTPD2, CPS1-IT1, NYAP2, VMO1, SYBU, PEBP4, LCE3D, LCE3B,
LCE3C, PRR9, UGT1A9, ARPC2, P2RX5, TMBIM1, RESP18, PDP1, MIR378D2, PIKFYVE, MIR4277, TWIST2, MIR4439, ARHGEF4, PAFAH1B1, NHEJ1, CRAMP1, TEX44, RNU1-2, NMUR1, LOC100287387, NUDT18, NACA4P, UGT1A7, CYP27A1,
PRKAG3, SLC16A14, ASIC4, CRYBA2, FEV, LINC00608, CDK5R2, B3GNT7, CFAP65, LOC100129175, MIR375, MIR3131, IHH, CNPPD1, CFAP418, ATIC, SLC23A3, MIR4777, MRPS21, ADAM23, EPHA4, WNT6, WNT10A, ARMC9, FMNL2,
FAM90A20, GPBAR1, AAMP, SH3BP5, LOC729770, MIR128-1, IDH1, NMI, LOC200726, UGT1A6, CHPF, EIF4E2, THSD7B, TMEM64, PNKD, BHLHA9, LINC00971, FOXP1, LYPD6, RBM43, LINC00471, PDPK1, ESRP1, SNORD82, ERICH1,
NUCLEOLIN, CATIP, BMP1, VWC2L, ARL4C, MIR3136, SLC11A1, LOC401442, DNPEP, KCNJ3, MMADHC, FASTKD2, DNAPTP3, FOXP1-IT1, BIN3, RHBDD1, IDH1-AS1, RAD54B, NEU2, BIN3-IT1, BOK, ABCA12, TM4SF5, EMC6, TAX1BP3,
SAP130, P2RX5-TAX1BP3, SP110, TMF1, MDH1B, MIR3130-1, MIR3130-2, RAB3GAP1, SETD5, GALNT13, CCAR2, DYTN, UNC80, EBAG9, MAPK8IP3, DPP10, CARF, DMTN, CYP20A1, UGT1A5, C2orf72, DES, AGFG1, MIR5703, WDR12,
CDH17, PDLIM2, PSMD1, HTR2B, IRS1, ALPP, ALPG, ECEL1P2, UGT1A3, FAM194C, SNORA75, SNORD20, LOC100506351, LCT, LOC100507600, MCM6, ECM1, ECEL1, FALEC, ALPI, SORBS3, ABI2, MIR4272, TARS2, LGI3,
C8orf58, FN1, CHRND, MIR1284, DARS1, TTLL4, RAB6D, POTEE, TIGD1, CHRNG, MIR5001, ZNF142, DTYMK, DNAJB3P, CCNE2, TMEM198, MIR3132, UBA3, HRH1, DEFB109B, USP17L1, USP17L4, FAM66B, ZNF705G, REEP4,
MIR4661, SP140, FAM201B, UGT1A4, UBXN4, CBFA2T3, CEMP1, MIR3178, STK36, MIR563, TAFA4, MMP16, DOK2, LOC100509490, FLJ38379, ANKRD30BL, VIRMA, PDZK1, CD160, LELP1, SP100, CNTNAP5, R3HCC1, LOC286114, RTP5,
ATP6V0C, SETMAR, THUMPD3-AS1, LANCL1, RNF115, LOC100288748, PER2, RNF25, BCS1L, EOGT, CCNF, FAM124B, GPHRA, XPO7, COL4A4, POLR2D, PLCL2, OBSL1, AMMECR1L, LYPD1, D2HGDH, UGT1A1, CAB39, FGF17, RAPH1,
THEM5, NBEAL1, LOC100134240, AMDHD2, HACL1, SPEG, VWC2L-IT1, FRMD4B, LOC100129697, BARD1, SLC26A7, LINC01963, PHYHIP, LMOD3, DOCK5, NTN3, TEDC2, TBC1D24, DOC2B, LOC100506371, NEU4, NUP210L, IFT54, CAMKK1, GPR39,
STK3, CHL1, CAPN3, HES6, LOC286094, LOC440910, LINC00965, FAM90A3, FAM90A15, FAM90A5, FAM90A13, DLGAP2, AP1S3, PRSS56, TSPAN4, LMF1

Gene list: NCI-H2804
cell line derived from lung (Klijn et al., Nat. Biotechnol., 2015)
